Organism: Rattus norvegicus
Source: Rat Genome Database Pathway Ontology annotations
Evidence codes: ISO sequence orthology; TAS traceable author statement

Genes annotated directly (55):
- Stim1 (stromal interaction molecule 1): ISO PMID:22914293
- Slc8a1 (solute carrier family 8 member A1): ISO PMID:17716241
- Atp2b1 (ATPase plasma membrane Ca2+ transporting 1): ISO PMID:19789383
- Itpr3 (inositol 1,4,5-trisphosphate receptor, type 3): ISO PMID:19133301
- Tpcn2 (two pore segment channel 2): ISO PMID:20018950
- Cacna1b (calcium voltage-gated channel subunit alpha1 B): ISO PMID:21746798
- Ryr3 (ryanodine receptor 3): ISO PMID:20961976
- Slc24a4 (solute carrier family 24 member 4): ISO PMID:17716241
- Trpv5 (transient receptor potential cation channel, subfamily V, member 5): ISO PMID:20716668
- Cacna1g (calcium voltage-gated channel subunit alpha1 G): ISO PMID:21746798
- Slc24a1 (solute carrier family 24 member 1): ISO PMID:17716241
- Orai3 (ORAI calcium release-activated calcium modulator 3): ISO PMID:22914293
- Cacnb3 (calcium voltage-gated channel auxiliary subunit beta 3): ISO PMID:21746798
- Cngb1 (cyclic nucleotide gated channel subunit beta 1): TAS PMID:12087135
- Cnga2 (cyclic nucleotide gated channel subunit alpha 2): TAS PMID:12087135
- Itpr2 (inositol 1,4,5-trisphosphate receptor, type 2): ISO PMID:19133301
- Cnga3 (cyclic nucleotide gated channel subunit alpha 3): TAS PMID:12087135
- Trpv6 (transient receptor potential cation channel, subfamily V, member 6): ISO PMID:20716668
- Cacnb1 (calcium voltage-gated channel auxiliary subunit beta 1): ISO PMID:21746798
- Cacna1s (calcium voltage-gated channel subunit alpha1 S): ISO PMID:21746798
- Slc24a2 (solute carrier family 24 member 2): ISO PMID:17716241
- Slc24a3 (solute carrier family 24 member 3): ISO PMID:17716241
- Atp2a3 (ATPase sarcoplasmic/endoplasmic reticulum Ca2+ transporting 3): ISO PMID:19789383
- Atp2a1 (ATPase sarcoplasmic/endoplasmic reticulum Ca2+ transporting 1): ISO PMID:19789383
- Cacna1c (calcium voltage-gated channel subunit alpha1 C): ISO PMID:21746798
- Slc8a2 (solute carrier family 8 member A2): ISO PMID:17716241
- Atp2c2 (ATPase secretory pathway Ca2+ transporting 2): ISO PMID:19789383
- Cacna1e (calcium voltage-gated channel subunit alpha1 E): ISO PMID:21746798
- Atp2b2 (ATPase plasma membrane Ca2+ transporting 2): ISO PMID:19789383
- Atp2b3 (ATPase plasma membrane Ca2+ transporting 3): ISO PMID:19789383
- Cacna1f (calcium voltage-gated channel subunit alpha1 F): ISO PMID:21746798
- Atp2b4 (ATPase plasma membrane Ca2+ transporting 4): ISO PMID:19789383
- Atp2c1 (ATPase secretory pathway Ca2+ transporting 1): ISO PMID:19789383
- Ryr1 (ryanodine receptor 1): ISO PMID:20961976
- Itpr1 (inositol 1,4,5-trisphosphate receptor, type 1): ISO PMID:19133301
- Cacnb2 (calcium voltage-gated channel auxiliary subunit beta 2): ISO PMID:21746798
- Cngb3 (cyclic nucleotide gated channel subunit beta 3): ISO PMID:12087135
- Cacna1d (calcium voltage-gated channel subunit alpha1 D): ISO PMID:21746798
- Cnga1 (cyclic nucleotide gated channel subunit alpha 1): TAS PMID:12087135
- Cnga4 (cyclic nucleotide gated channel subunit alpha 4): TAS PMID:12087135
- Stim2 (stromal interaction molecule 2): ISO PMID:22914293
- Cacnb4 (calcium voltage-gated channel auxiliary subunit beta 4): ISO PMID:21746798
- Ryr2 (ryanodine receptor 2): ISO PMID:20961976
- Slc8a3 (solute carrier family 8 member A3): ISO PMID:17716241
- Slc8b1 (solute carrier family 8 member B1): ISO PMID:22850819
- Cacna1a (calcium voltage-gated channel subunit alpha1 A): ISO PMID:21746798
- Mcoln1 (mucolipin TRP cation channel 1): ISO PMID:20716668
- Orai2 (ORAI calcium release-activated calcium modulator 2): ISO PMID:22914293
- Atp2a2 (ATPase sarcoplasmic/endoplasmic reticulum Ca2+ transporting 2): ISO PMID:19789383
- Orai1 (ORAI calcium release-activated calcium modulator 1): ISO PMID:22914293
- Tpcn1 (two pore segment channel 1): ISO PMID:20018950
- Cacna1i (calcium voltage-gated channel subunit alpha1 I): ISO PMID:21746798
- Slc24a5 (solute carrier family 24 member 5): ISO PMID:17716241
- Cacna1h (calcium voltage-gated channel subunit alpha1 H): ISO PMID:21746798
- Mcu (mitochondrial calcium uniporter): ISO PMID:22850819

Pathway: calcium transport pathway
Calcium is pumped into organelles or out of the cell by pumps and exchangers to maintain the low calcium concentration necessary for cell viability. Many type of channels, some calcium-selective, others of lower selectivity or calcium-permeant, allow for the flow of calcium from external sources or internal stores into the cell to initiate many signaling events. The movement of calcium ions, which controls and maintains the calcium gradient, and calcium signaling, which the gradient promotes, are inextricably connected in the fabric of calcium homeostasis.
Identifier: PW:0001139
Parent terms: is a metal ion transport pathway; part of calcium homeostasis pathway
